Organism: Homo sapiens
Source: Harmonizome dataset COSMIC Cell Line Gene Mutation Profiles
Set type: cell line
Association: gene-cell line associations by mutation of gene in cell line
Measurement: gene mutation by data aggregation

Genes (1075):
SSX2IP SCN1B DQX1 KIAA0753 RFX7 DPYD PLIN4 SPTBN4 EPB41L1 KCNH2 TRIM58 SLC25A45 FCHSD2 FAM107B WDTC1 ZNF318 SLC5A6 ITPRIPL1 WRAP73 ZNF786 HERC5 THUMPD3 DHX58 OR5A1 ABCA13
GPR32 KCNH5 ZNF134 MCOLN3 NRXN1 GALNT3 TUBGCP6 MUS81 LMTK3 NOL12 SLC12A6 AKR1D1 NLRP2 APCDD1L COL4A3 ITGA10 ATG2A CRYBG1 AP4M1 SLC25A12 ZNF181 MAP3K19 NUDT5 PIP4P2 DMBT1
ZP1 HYDIN ANKK1 RPS6KA1 DHRS7C ITPR2 HSD17B4 DRC10 NAV1 NR1D2 TRPM3 MLLT10 EFHC1 ECSIT LRRC7 HUWE1 MDH1 EFHC2 CADPS COL7A1 KCND2 RRBP1 CELF2 CIAO3 ARSG
TCF20 GABRG3 MCM10 PGA5 PTGS2 LPA DMXL1 NRG4 PIH1D1 KIR3DL3 WDR81 ADCY8 ISX CLEC4F TRIB3 PCOLCE HMMR APAF1 ALPK3 ALMS1 TDRD12 SNX21 GRIK1 BICDL1 OR4D1
NCOR1 CARMIL2 GPBP1L1 POGK SOX13 PSG2 CRAMP1 ZNF451 ARPP21 ZNF492 TM4SF1 EEA1 ZNF354C PARD3B NBAS CARD8 CNOT10 CFAP46 ILF2 KIAA0586 SLC16A1 ROCK2 ZNF791 RANBP2 ZNG1A
DNAAF11 ABCA4 OR52B6 GNL3L SCAF11 CACNA2D4 CKAP2L RBBP6 GAL3ST1 ZNF679 ZNF827 KNTC1 HDDC2 MUC5AC MUC16 COPA PAPPA2 WASH3P NLRP11 CTCFL HGS USP37 MRPL10 SULF1 INPP5D
MIGA1 CAP2 INSRR SCAPER DVL1 ITGA9 SVIL ARAP1 YARS2 FLT3 OFCC1 SLC38A8 LAD1 FCGR2A ZNF483 DRC3 SLC44A3 OSBP2 GGT2P CCR5 FAABTP HLA-DPB1 KRR1 BRWD3 ZNF107
SLC16A11 MIPOL1 MYLK4 PSMA6 DIAPH2 LDHAL6A OR5F1 ZNF813 FAM91A1 CYP4A11 PAQR6 GINS3 STAB1 SNF8 XKR7 WHRN VDR MYO7B TACC2 MID2 RFPL2 SYCP1 FAM170A UBL3 PLPP1
CELF1 SUPT20H FABP2 PASD1 ACAP2 FER IFNGR1 DYSF UBOX5 ADGRV1 ZFHX4 ANO5 RNASEL SLCO1B7 OXCT1 RASD1 TEX15 MAP9 GDF10 TRIM47 MOCS3 ZNF773 CNTRL PNN ZBTB7C
NPHP4 KRT2 PCDHB15 SGSM1 RECK APOLD1 FPR1 TSC22D2 SPEG MGA MBNL2 SPINK7 CHD1 RABEP1 ARHGEF5 MED1 ZNF208 ANO4 ASTN1 ALKBH3 SUPT16H PTPRA KRT26 OTOA PSMG2
SPIRE1 PIEZO2 COL4A6 EIF3M ITPRID1 MASP1 H3C2 SAP130 C1R LTBP2 SENP5 CRYGN ANKRD13C SPATS2L KRTAP9-4 STRIP1 MDGA1 MSH4 FGD2 UCK1 GABBR2 RABGAP1L PRDM9 TRPM6 PCDH15
RPS6KC1 DMD CFAP263 MAGEA11 GLIPR1L2 TSC22D1 TENM1 PDZD8 LARGE1 CLEC6A PLCL2 NSUN5 NLRP4 LRP1B RSPO1 GLS2 TOGARAM1 TNK2 ACKR1 SLC36A1 KMT2C ACAN CTSV XYLT1 ROS1
DHRS7B NCBP1 SLAMF1 BAZ1B ZPR1 H3C7 PDE4DIP LASP1 VSTM4 TRPC3 HCK KCNT2 DDX60 ATN1 TBL2 SRBD1 CALHM1 HERC4 SLC35E2A RHBDF2 STK36 ALG6 OR1J4 RYR1 USP43
HMCN1 SLC25A46 POTEC PYHIN1 ZNF93 ILDR1 MARK3 PPP1R16B CCDC88C EPHA1 GRM8 SPRED1 CDH20 PTPRO ITIH3 FBXO30 TTN SORBS1 FGL2 PKHD1 PYGL TRAPPC8 TNFAIP3 ESPNL CTNND2
HOXA1 ADGRE5 CSNK1A1 PLCH1 ZNF644 GRIN2B KRTAP26-1 MAP1A USPL1 TM6SF1 EPB41L4B MDC1 PDE10A CFH SEC31B HTR1B FRMD8 KALRN TMEM71 PNPLA2 SNCAIP KDM2A TAFA4 DNAH1 CACNA2D2
DST TAOK1 FSHR ATP6V1G3 PLEKHM1 ATP8A2 TRIM25 FLG CLCN1 RIMS1 ACCSL PPIP5K1 MGAM ACSM2B PLXNA4 PCDHGA5 LRP1 SPEF2 PIK3CG BFSP1 RRAGA BCO1 LAX1 ZNF28 HAUS8
KARS1 BPTF SYT4 SSC5D CUEDC2 PIWIL3 GRAMD4 POLR1A NEB USP20 CDH3 LAMB2 AOX1 ABCC9 SYDE2 ANXA11 ABCA3 SIGLEC1 PRRC2B TAPBP DPYS PAX1 ITPKC PAOX CEP135
OR10G9 EXTL1 CHRM3 SPATA20 STRA13 PRSS33 KCNIP1 SFTPC VAV2 CCDC39 ARHGAP9 EDNRB ZNF333 BCR LRRC4C AFF3 PIGS GRID1 ZNF608 FSTL5 MUC21 ADAMTS13 PLD1 RNF40 DNMT3A
SYBU ANKS1B KRT8P11 A2M ZNRF4 KIDINS220 NFKBIB UBE2D4 CCDC175 SRP68 PTPN21 STXBP2 RC3H1 LAPTM4A ABCC3 PDE4A PROCA1 ACTL8 PCDHA12 ZYG11A MORN2 DHX8 GPATCH8 CLPX VGF
ARHGAP28 RETSAT TMEM9B KRT6C ERVW-1 HS6ST3 NPB PRAMEF12 MBNL1 SEC24D ANXA10 PLD5 AXIN1 MASTL TIE1 PGR ATF7IP CBFA2T3 CUBN SZT2 DENND2A FNDC1 PRG2 CASP7 TBCK
TUSC3 MMRN2 PACSIN2 MKLN1 KANK1 CD274 DSE SLC13A2 ZNF502 ZNF814 MS4A10 LARP4 PREX2 RBM12B MON2 MYO15A PTPRT XIRP1 ZNF223 SLC7A3 OR2L3 GSG1 VWDE NT5C3A CFHR3
DUSP12 KLHL26 TMPRSS4 SLC35B4 CACNA2D3 TRAF2 AKR1B10 RP1 SLC35F1 LRRN4 CEP192 TNR ARID2 KLHL14 RBM20 TMEM132C EYA2 EGLN3 CBX2 KANK2 PTPN13 USP26 MTMR4 SLC17A5 RBM46
MAP7 COL13A1 ILF3 OR8U3 ZNF611 SEMA6D ANKLE2 GGT1 TMEM177 ADCY6 HECW1 GIMAP5 AKAP13 CD101 DTX2 WDR11 PLEKHA6 ZNF215 PDE1C ACADSB CACNB4 TPTE CAVIN2 TCERG1 SEC16B
HPR POP1 CD1E BAIAP3 COL17A1 KMT5B GPD2 SLC5A12 PROX1 PGM2 THSD7A GABRD SORCS1 CKAP4 ADD3 USP6 SPRR2F LIG4 LYST NUP214 COL5A1 FIP1L1 MCM9 MYCBP2 DNAH12
PLRG1 BRCA1 ZWINT KIF1B DLX3 EPHA4 WBP2 GRK1 APOL1 TRPM2 PRPF31 PRIMPOL GRIA3 MYH7 TTC19 ADAMTS20 NAALADL2 ADORA3 NEFH GLI1 GRIPAP1 EZR TRIM66 MUC19 WDR17
TTC21A FIGN SMG6 CES2 OBSL1 PCDHB12 KIAA0825 CLEC14A NLRP10 UGT1A9 TDRD6 DOCK4 ZFAT WNT5B CDH12 RIMKLA ZKSCAN5 TGFB1I1 ECPAS KCNMA1 AHNAK ZER1 TMEM139 NEK11 APBB2
ADAMTS12 SLC16A9 PABPC5 SRPX2 EIF4G2 RICTOR SLC27A4 PODN BEND4 GEN1 MCTP2 ANKRD36C SYNRG INSR UGT2B10 UGT2B15 SLF1 MYO9A JMY OTUD7B TADA1 ADGRG7 DPM1 GABRG1 RNFT2
EFTUD2 GOLGA8H FAM120A MDH1B RIF1 REEP2 TRPM1 IQGAP1 ERC1 MSH6 BAZ2B ABCE1 GBX1 LYSMD4 AMBRA1 HK3 GPAT4 DNAH2 KLK11 NAA25 HELZ NCAPD3 CNTN3 GZMM PHF20
ZNF793 CEL SPAG17 BEAN1 USP1 SPATA31D4 WDR53 ANO6 ATP10A OR51S1 ARGFX USP45 KRT35 GCN1 PRMT3 FGD4 ANKRD52 SRPK1 LIMCH1 PALM3 PKN1 MSH2 IL13RA1 PITPNM2 SLC38A1
BBS9 PCIF1 ATP4A TPR ANK1 GRIK5 PDPN ZNF419 AP5Z1 CYB5R5 EXTL3 TUT7 MRPL44 COL18A1 GLRA2 GABRA1 DEFB121 PRG4 YIPF2 ZNF831 DES ITGB4 PMS1 PIGO TTLL10
KRT6B HS6ST1 MYADM PDCD11 DIAPH3 FSTL4 CDC40 CD5L CA4 BMP1 DZIP1L APOA4 ZNF320 PGA4 IFFO1 UBR1 SLC25A23 PIGN PRR12 PATJ CIZ1 CCDC144CP CHAMP1 CACNG4 SYNE1
KAT5 FBXO6 PCDHB8 RNASE10 ADAM18 COL11A1 TTLL13 DOCK11 PTCH1 FOXP1 MAP2K7 SOX30 SPDYE4 ATP10B FIBCD1 TNN PPP1R26 GPRC6A ZSWIM1 FOXG1 LCA5 CR1 SPATA6 PCDHGB6 CEACAM6
IFI16 KLF15 RAVER1 TP53I13 DRG1 ADPRH ARID1B AKAP10 UAP1L1 INTS3 ABCB1 ZNF84 GLOD4 KIF21A OR4D5 TP53 CCNA2 TSPAN1 CYP3A4 MPPED1 CYP2F1 FAM171A1 FER1L6 HDAC5 ACSL3
FAM151A DCDC1 TNC ACSL1 MACF1 IL15RA KCNA3 AQP10 TMT1B ZBTB43 ACP6 PNMA8B FGD6 POM121L2 ZNF532 CATSPERG CNGA4 LYVE1 KBTBD3 MRPL38 HERC1 PIK3C2A SSC4D CTSL ABCD1
OR5L2 PGAP3 MUC5B PF4 PRB2 PROM2 FHDC1 SI NPAT SCYL1 ANKRD10 SPOCK1 XRN2 SIGLEC5 ABCB11 COL22A1 MAB21L1 CHRDL1 ADD2 WDR12 AP1G1 TTC13 DNAH9 CD163L1 MUC4
TLL1 SORCS2 BRCA2 FREM3 BCL9 TRO UBR5 CDKAL1 REPS1 COL15A1 DRD2 TCF21 ZNF322P1 PBLD CLEC9A EPN1 NOS3 SCN2A ZNF407 TIAM1 HDAC9 RBM27 PCDH17 TRMT61B CLEC7A
FGD3 NLRP1 TMTC4 ZFP41 PEX11A SPRR2E SLC24A5 STAC LAMB1 BSN HIPK1 WDR27 LMTK2 SPATA31D1 HOXA9 TNS3 AZGP1 ELOA3P PHTF1 SBF1 PTX4 ZNF530 SEMA3A ZC3H13 HTR1D
LAMA4 ART1 KLK5 TNRC6A SYNM DNAJA1P5 C1RL CTDSP2 DOCK10 ZDHHC17 KCNN1 ANKRD49 AVPR2 MYSM1 ATRX TDRKH ZBTB7B JMJD4 HIVEP3 AMELX ZNF98 SULT4A1 ACTL7A PCSK5 CELSR1
ATP8B4 ZNF850 MAN2C1 SEMA4D OR8H2 SLC44A2 IGSF3 L1CAM CMPK2 TENM4 SERPINA4 PARP8 RBPMS2 RLF CD248 ISG20 SPAM1 STXBP1 NUP205 MTF1 TAF13 ENPP5 KCNQ1 HSPG2 F12
CSMD3 TMEM89 TFB1M SDR16C5 SYNPO ACSM2A FBLN2 ZYG11B LOXL4 OR8D1 DLL3 OLFML2B TMEM63B CAMP MYO9B CPNE4 IMPG2 CSNK2B VPS16 TMEM102 CAMTA1 FMN2 THOC1 WDFY4 SPAG7
OLIG2 USP29 WNK4 MCF2 FAT3 VPS13C ADNP KLC2 OR13C4 OR2M4 PGGT1B SLC6A11 DIS3L2 PRKCE CLN3 CNTN6 ELAVL1 PLCZ1 MOGS COQ6 CIMIP2A CCDC88B GJB1 SACS OSMR
POTEI AGBL3 ZNF234 GRM3 CD33 LGALS3BP GAP43 PPP1R21 ABAT RAG1 RREB1 CSMD1 OR52N2 CCNYL1 OR4C46 ZFC3H1 LEMD3 ANK3 TLR5 RFX2 SNUPN RAB36 SPTBN1 ARHGEF26 LPP
SLC22A17 NEFM SPARCL1 ST6GALNAC1 GRK3 COBL TP53TG5 MAP4K4 PCMT1 NELL1 TRAF3IP2 PCDHB1 CDT1 TRPA1 PTH KLRC2 CYFIP2 TTC3 SAMD11 IRAK4 EFL1 SHANK2 CCDC78 ITSN2 ZNF804B

Gene set: JHH-7
cell line derived from liver (Cancer Cell Line Encyclopedia)
